Organism: Macaca mulatta
Source: Gene Ontology annotations
Aspect: biological process
Evidence codes: IBA biological aspect of ancestor; IEA electronic annotation; ISS sequence or structural similarity

Genes annotated directly (4):
- ANKRD45 (ankyrin repeat domain 45): involved in, IBA; IEA
- POLR3G (RNA polymerase III subunit G): involved in, IBA
- ENPEP (glutamyl aminopeptidase): involved in, ISS
- IGF1 (insulin like growth factor 1): involved in, IEA; IBA

Genes annotated directly: involved in, IEA (50):
A0A1D5QGH4, ALKBH3, ATAD5, BAP1, BOP1, BRAT1, CDC25A, CDC25C, CDK5RAP3, CHRD, CITED2, CNTNAP2, CRK, CSF1R, DDX41, DLX5, ERBB2, FBXW8, FOXC1, GLUL, IGFBP5, IL6ST, KANK1, LARP1, LIFR,
LTK, MAP4K1, MELK, MRPS27, MVP, NELFB, NOG, OGFOD1, OSM, PDK1, POC1B, RHBDF1, ROR1, SACK1A, SACK1B, SDCBP2, SETMAR, SIX2, SLC20A1, TBCK, THPO, TYK2, USP13, USPL1, YME1L1

Further genes annotated to more specific terms (161):
CD180, FGF7, MEGF10, LMBR1L, RACGAP1, CD70, WNT3A, ERN1, F2RL1, ZPR1, FAP, NES, EREG, CD209, PROK2, NPPC, CFAP100, TGFBR1, WNT5A, BMP7, WNT2B, SLC26A2, ATOH8, PDGFRB, ADGRG1,
WNT3, DCT, SHANK3, CD34, TEAD3, LILRB1, BMPR2, EPHB1, RORA, FIGNL1, NOTCH1, DLG1, CR2, NUMBL, DLX3, CD79A, ETV6, OR51E2, TRNP1, CD40LG, SOX5, BMPER, ZNF416, WNT7B, ID2,
FGL1, CDH13, CLU, CSF1, RETNLB, IL17A, THAP1, ELF4, EPHA2, VAV1, CLDN18, CD19, EML1, SDR16C5, NRARP, DOCK7, HMGA2, DIPK2A, WNT2, A0A5F7ZAL9, FGF4, TRIM3, FGF10, NPR2, DIXDC1,
ACE, ZNRF3, SIX3, PCM1, HOOK3, NF2, RNF43, KRT2, CX3CL1, THAP10, NKX3-1, F6PPY8, SERPINB1, PLXNB2, TGFB2, WNT16, ATF2, YAP1, STAT1, TREM2, MUS81, KCNA1, DDIT3, PROK1, CEBPB,
NUMB, LOC697527, MSN, EMP2, SHH, NRBP1, NFIB, GAPT, ATF5, MTSS1, CLEC12B, IL33, OSR1, NAA35, MSX1, BMP2, TNFSF18, BMP10, NXPE3, ARHGEF2, PCYT1A, MIOS, GJA1, NOX5, CTPS1,
GPC3, SQSTM1, DSG2, RHBDF2, TEK, SOX11, SOX4, BMP4, C4H6orf89, ANG, LOXL2, WNT1, TBX2, BGLAP, ARIH2, MUSTN1, IGF2, YTHDF2, PTPRC, CCN3, TGFA, SOX9, AKNA, CER1, WNT7A,
RASGRP1, NR4A3, HEATR1, HELLS, STIMATE, KIF14, IL6, TRIM71, FERMT1, SFRP2, WNT10B

GO term: cell population proliferation
The multiplication or reproduction of cells, resulting in the expansion of a cell population.
Identifier: GO:0008283
Parent terms: is a cellular process
Child terms with annotated genes: inner cell mass cell proliferation (1); trophectodermal cell proliferation (1); growth plate cartilage chondrocyte proliferation (3); mesenchymal cell proliferation (10); glial cell proliferation (10); muscle cell proliferation (8); osteoblast proliferation (2); common myeloid progenitor cell proliferation (2); chondrocyte proliferation (5); fibroblast proliferation (2); epithelial cell proliferation (47); myoblast proliferation (2); cell proliferation involved in embryonic placenta development (1); neural precursor cell proliferation (33); fat cell proliferation (1); leukocyte proliferation (31); hair follicle cell proliferation (2); cell proliferation in bone marrow (1); stem cell proliferation (19); cell proliferation involved in kidney development (7)
